Organism: Homo sapiens
Source: Harmonizome
disease gene evidence scores by manual literature curation

## klippel-feil syndrome
A physical disorder that has_material_basis_in abnormal segmentation of the vertebra during fetal development which results_in fusion located_in cervical vertebra. (Human Disease Ontology, DOID_10426)
Genes: GDF3, GDF6

## familial hyperlipidemia
Genes: APOC2, APOE, LDLRAP1, LPL

## piebaldism
OMIM mapping confirmed by DO. [SN]. (Human Disease Ontology, DOID_3263)
Genes: KIT, SNAI2

## ohtahara syndrome
A neonatoal period electroclinical syndrome that is characterized by tonic spasms and partial seizures. (Human Disease Ontology, DOID_0050709)
Genes: ARX, CDKL5

## rheumatic disease
Genes: BANK1, BLK, IRF5, PTPN22, STAT4, TNFSF4

## polycythemia
Abnormally high mass or concentration of red blood cells in the blood, either due to an increase in erythropoiesis or a decrease in plasma volume. (Experimental Factor Ontology, EFO_0005804)
Genes: EGLN1, EPAS1, EPOR, JAK2, TET2, VHL

## hemochromatosis
A metal metabolism disorder characterized by the accumulation of iron in various organs of the body. (Human Disease Ontology, DOID_2352)
Genes: HAMP, HFE, HJV, SLC40A1, TFR2

## triple-a syndrome
OMIM mapping confirmed by DO. [SN]. (Human Disease Ontology, DOID_0050602)
Genes: AAAS

## alstrom syndrome
An autosomal recessive disease that is characterized by multiorgan dysfunction. The key features are childhood obesity, blindness due to congenital retinal dystrophy, and sensorineural hearing loss with autosomal recessive inheritance and has_material_basis_in mutations in the ALMS1 gene. (Human Disease Ontology, DOID_0050473)
Genes: ALMS1

## riley-day syndrome
OMIM mapping confirmed by DO. [SN]. (Human Disease Ontology, DOID_11589)
Genes: ELP1

## pseudoachondroplasia
An osteochondrodysplasia that has_material_basis_in mutations in the COMP gene which results_in short limb dwarfism. (Human Disease Ontology, DOID_0080047)
Genes: COMP

## dentinogenesis imperfecta
OMIM mapping confirmed by DO. [SN]. (Human Disease Ontology, DOID_4154)
Genes: DSPP

## mucopolysaccharidosis ii
A mucopolysaccharidosis characterized by a deficiency of the lysosomal enzyme iduronate sulfatase. (Human Disease Ontology, DOID_12799)
Genes: IDS

## huntington's disease
A neurodegenerative disease and an autosomal dominant disease that is characterized by unwanted choreatic movements, behavioral and psychiatric disturbances and dementia and has_material_basis_in expansion of CAG triplet repeats (glutamine) resulting in neuron degeneration affecting muscle coordination, cognitive abilities. (Human Disease Ontology, DOID_12858)
Genes: HTT

## migraine
A brain disease that is characterized by moderate to severe headaches, nausea, extreme sensitivity to light and sound and intense unilaterial throbbing or pulsing. (Human Disease Ontology, DOID_6364)
Genes: ATP1A2, CACNA1A, PRRT2, SCN1A

## weill-marchesani syndrome
An autosomal genetic disease characterized by short stature, bachycephaly and other facial abnormalities, brachydactyly, joint stiffness and distinctive ocular abnormalities. (Human Disease Ontology, DOID_0050475)
Genes: ADAMTS10, FBN1

## coffin-lowry syndrome
OMIM mapping confirmed by DO. [SN]. (Human Disease Ontology, DOID_3783)
Genes: RPS6KA3

## bethlem myopathy
OMIM mapping confirmed by DO. [SN]. (Human Disease Ontology, DOID_0050663)
Genes: COL6A1, COL6A2, COL6A3

## strabismus
Genes: CHN1

## progeria
OMIM mapping confirmed by DO. [SN]. (Human Disease Ontology, DOID_3911)
Genes: LMNA

## rickets
A bone remodeling disease that has_material_basis_in a vitamin D deficiency in children which results_in softening and deformity located_in bone. (Experimental Factor Ontology, EFO_0005583)
Genes: CYP27B1, VDR

## silver-russell syndrome
OMIM mapping confirmed by DO. [LS]. (Human Disease Ontology, DOID_14681)
Genes: IGF2

## beta-mannosidosis
A lysosomal storage disease that has_material_basis_in deficiency of the beta-A-manosidase enzyme resulting in the disruption of N-linked glycoprotein oligosaccharide catabolism. (Human Disease Ontology, DOID_3633)
Genes: MANBA

## agranulocytosis
Genes: ELANE, G6PC3, GFI1, HAX1, WAS

## angelman syndrome
OMIM mapping confirmed by DO. [SN]. (Human Disease Ontology, DOID_1932)
Genes: OCA2, UBE3A

## urticaria
Urticaria is a kind of skin rash notable for pale red, raised, itchy bumps that might also cause a burning or stinging sensation. It is often but not necessarily caused by an allergic reaction. (Experimental Factor Ontology, EFO_0005531)
Genes: F12, SERPING1

## thalassemia
OMIM mapping confirmed by DO. [LS]. (Human Disease Ontology, DOID_10241)
Genes: HBA1, HBA2, HBB

## ileus
Genes: FLNA

## thyroiditis
Updating to more specific UMLS_CUI from C0029495 to C0040147. (Human Disease Ontology, DOID_7166)
Genes: CTLA4, HLA-DRB1, TG

## tay-sachs disease
OMIM mapping confirmed by DO. [SN]. (Human Disease Ontology, DOID_3320)
Genes: HEXA


Collection: DISEASES Curated Gene-Disease Association Evidence Scores
